# normal protein level

Organism: Schizosaccharomyces pombe
Source: PomBase single-locus phenotype annotations

A cell phenotype in which the amount of protein measured in a cell is normal (i.e. indistinguishable from wild type). Total protein or a specific protein may be affected.

Genes whose perturbation gives this phenotype (39):
- dma1 (mitotic spindle checkpoint ubiquitin ligase Dma1): dma1+ (wild_type, Overexpression, microscopy) PMID:12479804
- iec5 (Ino80 complex subunit Iec5): iec5-W98A (amino_acid_mutation, Not assayed or wild type, Western blot assay) PMID:33378674
- caf1 (CCR4-NOT core DEDD family RNase subunit Caf1): caf1delta (deletion, Western blot assay) PMID:37279920
- pqr1 (ubiquitin-protein ligase E3): pqr1delta (deletion, Other) PMID:37949217
- rdp1 (RNA-directed RNA polymerase (RDRC) Rdp1): rdp1-D903A (amino_acid_mutation, Not assayed or wild type, Western blot assay) PMID:15615848
- atb2 (tubulin alpha 2): atb2-983 (amino_acid_mutation, Not assayed or wild type, cell growth assay) PMID:16394105
- mot2 (CCR4-Not complex subunit Mot2): mot2delta (deletion, Western blot assay) PMID:37279920
- pka1 (cAMP-dependent protein kinase catalytic subunit Pka1): pka1delta (deletion, Western blot assay) PMID:30973898
- ccq1 (shelterin complex HEAT repeat subunit Ccq1): ccq1delta (deletion, Western blot assay) PMID:29422503
- bqt4 (integral nuclear inner membrane protein Bqt4): bqt4-R48E (amino_acid_mutation, Not assayed or wild type, Other) PMID:30462301; bqt4-F46A (amino_acid_mutation, Not assayed or wild type, Other) PMID:30462301; bqt4-F61A (amino_acid_mutation, Not assayed or wild type, Other) PMID:30462301
- ecm33 (extracellular leucine-rich repeat domain, receptor L domain-like Ecm33): ecm33-fgtI (partial_nucleotide_deletion, Not assayed or wild type, cell growth assay) PMID:22848669; ecm33-fgtF (partial_nucleotide_deletion, Not assayed or wild type, cell growth assay) PMID:22848669; ecm33-fgtC (partial_nucleotide_deletion, Not assayed or wild type, cell growth assay) PMID:22848669; 2 more
- taz1 (telomere length regulator): taz1-4R (amino_acid_mutation, Not assayed or wild type, Other) PMID:26088418; taz1-L431R (amino_acid_mutation, Not assayed or wild type, Other) PMID:26088418; taz1-L445R (amino_acid_mutation, Not assayed or wild type, Other) PMID:26088418; 1 more
- hsp90 (Hsp90 chaperone): hsp90-G84C (amino_acid_mutation, Not assayed or wild type, reporter gene assay) PMID:32499408
- tas3 (RITS complex subunit 3): tas3deltaTAM (partial_amino_acid_deletion, Not assayed or wild type, reporter gene assay) PMID:19394293; tas3-L479E (amino_acid_mutation, Not assayed or wild type, reporter gene assay) PMID:19394293; tas3-I471E (amino_acid_mutation, Not assayed or wild type, reporter gene assay) PMID:19394293; 3 more
- vtc4 (transporter chaperone complex subunit vtc4): vtc4delta (deletion, Other) PMID:37949217
- rsp1 (random septum position protein, DNAJ domain protein Rsp1): rsp1delta (deletion, microscopy) PMID:30427751
- plo1 (Polo kinase Plo1): plo1-ts2 (amino_acid_mutation, Not assayed or wild type, cell growth assay) PMID:12815070
- cwf10 (GTPase Cwf10): cwf10-NTE (partial_amino_acid_deletion, Not assayed or wild type, cell growth assay) PMID:24014766
- ccs1 (superoxide dismutase Cu chaperone Ccs1): ccs1delta (deletion, Western blot assay) PMID:15107426
- cdc20 (DNA polymerase epsilon catalytic subunit Cdc20): cdc20-M10 (unknown, Not assayed or wild type, Western blot assay) PMID:7796804
- cgs1 (cAMP-dependent protein kinase regulatory subunit Cgs1): cgs1delta (deletion, Western blot assay) PMID:30973898
- est1 (telomerase regulator Est1): est1delta (deletion, Western blot assay) PMID:29422503
- imp2 (F-BAR domain protein Imp2): imp2-11E (amino_acid_mutation, Not assayed or wild type, microscopy) PMID:34402513; imp2-11A (amino_acid_mutation, Not assayed or wild type, microscopy) PMID:34402513
- rst2 (DNA-binding transcription factor, glucose starvation sensing, Rst2): rst2-C2H2delta (partial_amino_acid_deletion, Overexpression, Western blot assay) PMID:29316864
- pof8 (LARP7 family RNA-binding protein Pof8/Lar7): pof8-R343A (amino_acid_mutation, Not assayed or wild type, Western blot assay) PMID:29422503; pof8-[delta390-402] (partial_amino_acid_deletion, Not assayed or wild type, Western blot assay) PMID:29422503; pof8-Y330A (amino_acid_mutation, Not assayed or wild type, Western blot assay) PMID:29422503; 2 more
- act1 (actin): act1-R183A,D184A (amino_acid_mutation, Not assayed or wild type, Western blot assay) PMID:32915139
- cdc22 (ribonucleoside reductase large subunit Cdc22): cdc22-M45 (unknown, Not assayed or wild type, Western blot assay) PMID:7796804
- byr1 (MAP kinase kinase Byr1): byr1-DD (amino_acid_mutation, Not assayed or wild type, Western blot assay) PMID:41844616
- swi2 (DNA recombination mediator Swi2): swi2delta (deletion, microscopy) PMID:17304215
- pma1 (P3-type proton ATPase Pma1): pma1-L18 (amino_acid_mutation, Not assayed or wild type, cell growth assay) PMID:20829365
- sfr1 (DNA recombination mediator Sfr1): sfr1delta (deletion, microscopy) PMID:17304215
- cdk9 (P-TEFb-associated cyclin-dependent protein kinase Cdk9): cdk9deltaC (partial_amino_acid_deletion, Not assayed or wild type, cell growth assay) PMID:22508988
- wee1 (protein kinase Wee1): wee1-4A (amino_acid_mutation, Not assayed or wild type, Western blot assay) PMID:31644361
- dcp2 (mRNA-decapping complex catalytic subunit Dcp2): dcp2delta553-741 (partial_amino_acid_deletion, Not assayed or wild type, Other) PMID:22085934; dcp2delta244-741 (partial_amino_acid_deletion, Not assayed or wild type, Other) PMID:22085934; dcp2delta290-741 (partial_amino_acid_deletion, Not assayed or wild type, Other) PMID:22085934
- trt1 (telomerase reverse transcriptase Trt1): trt1delta::his3+ (disruption, Null, Western blot assay) PMID:29422503
- ter1 (ncRNA): ter1-delta(25-1135)::ura4+-tk (partial_nucleotide_deletion, Null, Western blot assay) PMID:29422503
- rnc1 (RNA-binding protein Rnc1): rnc1delta (deletion, Western blot assay) PMID:31911490; rnc1(S/T6A) (amino_acid_mutation, Not assayed or wild type, Western blot assay) PMID:31911490; rnc1(m3KH) (amino_acid_mutation, Not assayed or wild type, Western blot assay) PMID:31911490
- cdc18 (MCM loader): cdc18-C(150-577) (partial_amino_acid_deletion, Overexpression, gel electrophoresis) PMID:9739083; cdc18+ (wild_type, Knockdown, Western blot assay) PMID:17531813
- pat1 (serine/threonine protein kinase Ran1/Pat1): pat1-114 (amino_acid_mutation, Not assayed or wild type, Co-immunoprecipitation experiment) PMID:9201720

Further genes annotated to more specific terms (206):
acb1, ace2, alm1, alp11, alp13, alp31, ams2, apl1, apl3, apm1, arp3, asc1, asf1, atf1, atg7, bch1, bgs1, bgs4, bir1, cam1, cay1, ccr4, cdc10, cdc11, cdc12,
cdc13, cdc14, cdc15, cdc25, cdc3, cdc4, cdc48, cdc7, cds1, cfr1, cgr1, chk1, ckb1, ckk2, clr1, clr2, clr3, clr4, cnx1, cpc2, crm1, csk1, cul4, cut1, cut9,
cwh43, dbl2, dbr1, dnt1, dri1, dsc1, end4, epe1, erh1, eri1, fsv1, gcn5, ghs2, git1, hhp2, hht3, hos2, hsf1, hsk1, hub1, hus5, ies6, int6, isp6, klf1,
knk1, lem2, loz1, mamRNA, map3, mcm4, mes1, meu34, mga2, mid1, mks1, mmi1, mpa1, mpr1, mrh5, msc1, mtf2, mto1, mug14, myo2, myp2, nak1, ned1, nhe1, nro1,
nup132, ofd1, ofd2, orb6, orc5, pab1, pap1, par1, pcf1, pck1, pck2, pdp1, pds5, pek1, pfd1, pfd3, pho8, php4, pin1, plb1, pmk1, pmt3, pol1, pop1, poz1,
ppk11, ppk32, ppr10, ppr4, pps1, pst1, ptc1, ptr1, pxl1, rad17, rad24, rad31, raf1, raf2, rap1, red1, rho1, rhp18, rik1, rng2, rpn12, rpt3, rqh1, rrp6, rum1,
san1, sck1, sdc1, sds22, sec8, set2, sfh1, shg1, sid1, sid4, sin1, slm9, sls1, slx8, snR107, spg1, spk1, spn4, spo20, SPOM_SPAC12B10.01C, spp2, spt20, srk1, srw1, ssa1,
ssp1, sty1, sum3, swd22, swi1, swi6, tea2, tea4, tel2, tfx1, tor1, tor2, trm112, tsc2, tti1, tti2, txl1, uaf2, uba2, ubc11, ubp16, ubp2, ubr1, ubr11, ufd1,
vps35, wis1, wos2, yta4, zas1, zfs1

Identifier: FYPO:0004083
Parent terms: is a normal level of substance in cell
Child terms with annotated genes: normal protein level during vegetative growth (212); normal protein level during nitrogen starvation (7); normal protein level during meiotic cell cycle (2); normal protein level during meiosis (2); normal protein level during cellular response to pheromone (1); normal protein level during glucose starvation (2); normal protein level during stationary phase (1); normal protein level during cellular response to sulfur starvation (1)
